Organism: Rattus norvegicus
Source: Rat Genome Database disease ontology annotations
Evidence codes: ISO sequence orthology

Genes annotated directly (2):
- Slc2a9 (solute carrier family 2 member 9): ISO from CTD PMID:18989453
- Slc22a12 (solute carrier family 22 member 12): ISO from ClinVar PMID:12024214; ISO from CTD PMID:14655203

Disease: Renal Hypouricemia
Identifier: DOID:9007605
Synonyms: Dalmatian hypouricemia; HEREDITARY RENAL HYPOURICEMIA
Parent terms: is a renal tubular transport disease; is a Urinary Calculi
Child terms with annotated genes: Renal Hypouricemia 2 (1); Renal Hypouricemia 1 (1)
